Highly expressed in Endothelial cell brain
Homo sapiens, miEAA, Cellular miRNAome Highly expressed mature

microRNAs (5):
- hsa-miR-100-5p
- hsa-miR-126-3p
- hsa-let-7a-5p
- hsa-let-7i-5p
- hsa-miR-21-5p
